Disease: Valence-Farazi cerebellar ataxia syndrome
Species: Rattus norvegicus
Database: Rat Genome Database disease ontology annotations
Description: An autosomal recessive cerebellar ataxia characterized by hypotonia, delayed motor development with mildly delayed walking, ataxic gait, clumsiness, and cerebellar hypoplasia or dysplasia on brain imaging that has material basis in homozygous mutation in the SKOR2 gene on chromosome 18q21.
Identifier: DOID:0070721
Synonyms: VAFCAS
Parent terms: is a autosomal recessive cerebellar ataxia
Evidence codes: ISO sequence orthology

Genes annotated directly (1):
- Skor2 (SKI family transcriptional corepressor 2): ISO from ClinVar; ISO from OMIM
